Myoid cells, Testicle
Homo sapiens, singleCellBase

Subtypes: Peritubular myoid cells
Papers: The adult Human testis transcriptional cell atlas | Single-cell analysis of developing and azoospermia Human testicles reveals central role of Sertoli cells
Tissue: Testicle

Markers, PMID 30315278 (7):
ACTA2, GLI1, MYH11, MYL9, TPM1, TPM2, TPM4

Markers, PMID 33173058 (1):
- MYH11 (myosin heavy chain 11)
